Organism: Homo sapiens
Source: Harmonizome dataset HMDB Metabolites of Enzymes
Set type: metabolite
Association: protein-metabolite associations by manual literature curation
Measurement: association by literature curation

Genes (34):
APOC3, APOA5, P4HB, APOA1, LIPF, PNLIPRP2, PNLIPRP1, LIPG, CES1, APOA4, PNLIP, APOB, SLC27A1, LPL, MOGAT3, LIPC, CPT1A, MTTP, PNPLA3, DGAT2, PLB1, APOE, LIPA, MOGAT2, LIPE,
MGLL, CEL, CD36, MOGAT1, DGAT1, CETP, PNPLA4, CPT2, CPT1B

Gene set: TG(22:1(13Z)/20:5(5Z,8Z,11Z,14Z,17Z)/22:5(4Z,7Z,10Z,13Z,16Z))
Link: http://www.hmdb.ca/metabolites/HMDB51859
